negative regulation of blood coagulation
Sus scrofa, Gene Ontology annotations

Any process that stops, prevents, or reduces the frequency, rate or extent of blood coagulation.

Identifier: GO:0030195
Synonyms: down regulation of blood coagulation; down-regulation of blood coagulation; downregulation of blood coagulation
Parent terms: is a regulation of blood coagulation; is a negative regulation of coagulation; is a negative regulation of wound healing; is a negative regulation of hemostasis
Regulates: negatively regulates blood coagulation
Child terms with annotated genes: negative regulation of platelet activation (10); fibrinolysis (6); positive regulation of fibrinolysis (3)
Aspect: biological process
Evidence codes: IBA biological aspect of ancestor; IEA electronic annotation

Genes annotated directly (2):
- SERPINE1 (serpin family E member 1): involved in, IBA; IEA
- KNG1 (kininogen 1): involved in, IBA; IEA

Genes annotated directly: involved in, IEA (8):
ADTRP, APOE, APOH, F2, PROC, SERPINE2, THBD, VTN

Further genes annotated to more specific terms (16):
- ADAMTS18 (ADAM metallopeptidase with thrombospondin type 1 motif 18)
- ALOX12 (arachidonate 12-lipoxygenase, 12S type)
- C1QTNF1 (C1q and TNF related 1)
- CD9 (CD9 molecule)
- CPB2 (carboxypeptidase B2)
- F11 (coagulation factor XI)
- F12 (coagulation factor XII)
- FGA (fibrinogen alpha chain)
- FGG (fibrinogen gamma chain)
- KLKB1 (kallikrein B1)
- PDGFB (platelet derived growth factor subunit B)
- PDGFRA (platelet derived growth factor receptor alpha)
- PLAU (plasminogen activator, urokinase)
- PLG (plasminogen)
- SH2B3 (SH2B adaptor protein 3)
- TMX1 (thioredoxin related transmembrane protein 1)
